BMPR2 (bone morphogenetic protein receptor type 2)
Homo sapiens, KEA3, prePPI library

Content: binding partners predicted by PrePPI

Interacting proteins (1195):
AAK1, AAMP, ABAT, ABI1, ABI2, ABI3, ABL1, ABL2, ABTB2, ACE, ACHE, ACTA2, ACTN1, ACTN4, ACTR8, ACVR1, ACVR1B, ACVR1C, ACVR2A, ACVR2B, ACVRL1, ADA, ADAM10, ADAM17, ADAM9,
ADAMTS2, ADM, ADNP, ADRA1A, ADRA1B, ADRA2B, ADRB1, ADRB2, AGGF1, AGT, AGTR1, AGTR2, AHSG, AIDA, AIMP1, AKT1, AKT2, AKT3, AKTIP, ALB, ALDH1A2, ALK, ALOX12, ALOX15, ALS2,
AMBN, AMELX, AMH, AMHR2, AMOT, ANAPC4, ANG, ANGPT1, ANGPT2, ANGPT4, ANKH, ANKIB1, ANKRD11, ANXA3, APBB1, APBB2, APC, APOA1, APOE, APP, APPL1, AQP2, AR, ARAF, ARHGAP5,
ARHGEF7, ARID5B, ARL13B, ARNT, ARRB1, ARRB2, ARSA, ASPN, ATG101, ATG12, ATG13, ATG14, ATG16L1, ATG3, ATG4C, ATG5, ATG9A, ATM, ATP1A1, ATP1A2, ATP1B1, ATP2A2, ATP5F1A, ATP5IF1, ATP6AP2,
ATP7A, ATR, ATXN1, AURKA, AVP, AVPR1B, AXIN2, AXL, BAMBI, BARD1, BARHL2, BBS2, BBS4, BBS7, BCAR1, BCL10, BCL2, BCL6, BCL9, BCL9L, BCOR, BCR, BDKRB1, BDKRB2, BECN1,
BLK, BLZF1, BMI1, BMP10, BMP15, BMP2, BMP2K, BMP3, BMP4, BMP5, BMP6, BMP7, BMP8A, BMP8B, BMPER, BMPR1A, BMPR1B, BMPR2, BMX, BRAF, BRCA1, BRSK2, BTK, BTRC, BUB1,
C4BPA, CACNA1G, CALCA, CALU, CAMK1, CAMK1G, CAMK2A, CAMK2B, CAMK2D, CAMK2G, CAMK4, CAMKK2, CAMKV, CAP1, CAPN1, CAPRIN2, CARTPT, CASK, CASP8, CAV1, CAV2, CBL, CBLB, CBLL1, CCDC88A,
CCDC89, CCL11, CCL2, CCL24, CCL26, CCN2, CCNA1, CCNA2, CCNB1, CCND1, CCND2, CCND3, CCNE1, CCNF, CCNG1, CCNG2, CCNK, CCNY, CCR3, CD276, CD28, CD2AP, CD38, CD44, CD63,
CD81, CD8A, CDC27, CDC42BPA, CDC42BPB, CDC42BPG, CDC7, CDH11, CDH13, CDK1, CDK10, CDK11A, CDK11B, CDK12, CDK13, CDK14, CDK17, CDK18, CDK19, CDK2, CDK20, CDK4, CDK5, CDK5R1, CDK5R2,
CDK6, CDK8, CDK9, CDKL1, CDKL2, CDKL4, CDKL5, CDKN1A, CDKN1B, CDKN1C, CDKN2A, CDKN2AIP, CDKN2B, CDKN2C, CDKN2D, CDX2, CEBPA, CER1, CES1, CES3, CFL1, CFLAR, CFTR, CGRRF1, CHD7,
CHRFAM7A, CHRM3, CHRNA7, CHUK, CILK1, CISH, CIT, CITED1, CITED2, CLK1, CLK2, CLK3, CLK4, CLN3, CNKSR3, CNMD, CNR1, COBL, COL1A1, COL5A2, CORIN, CREB1, CREB3L2, CREBBP, CRIM1,
CRK, CRKL, CRYAB, CSF1R, CSK, CSNK1A1, CSNK1D, CSNK1E, CSNK1G1, CSNK1G2, CSNK1G3, CSNK2A1, CSNK2A2, CSNK2A3, CTBP1, CTNNB1, CTNNBIP1, CTNND1, CTR9, CTSD, CTSH, CTSV, CUL1, CUL3, CUL4B,
CXCL12, CYP27B1, CYSLTR1, DAAM1, DAB2, DAG1, DAP, DAPK1, DAPK2, DAPK3, DAXX, DBH, DCBLD2, DCLK1, DCLK2, DDR1, DDR2, DDX3X, DDX5, DENND1B, DICER1, DIPK1A, DIPK2A, DISP1, DLG1,
DLL4, DLX5, DMP1, DMPK, DNAJC2, DOCK7, DRD2, DRD3, DRD5, DSTYK, DYNLT1, DYRK1A, DYRK1B, DYRK2, ECE1, ECSIT, EDN1, EDN2, EDN3, EDNRA, EDNRB, EFNA1, EFNB1, EGFR, EI24,
EIF2AK1, EIF2AK2, EIF2AK3, EIF2AK4, EIF4A3, ELAVL1, ELK3, EML4, EMX1, ENAM, ENG, ENO1, ENPP1, EOMES, EP300, EPAS1, EPB41L5, EPHA1, EPHA10, EPHA2, EPHA3, EPHA4, EPHA5, EPHA6, EPHA7,
EPHA8, EPHB1, EPHB2, EPHB3, EPHB4, EPHB6, EPS15, EPS8, ERAP1, ERBB2, ERBB3, ERBB4, ERBIN, ERRFI1, ESR1, ESRRA, ETS1, ETV1, EXT1, EXT2, EXTL3, EYA2, EZR, F2R, F3,
FADS1, FBXW4, FEM1A, FEM1B, FER, FES, FGF10, FGF18, FGF2, FGF23, FGF9, FGFR1, FGFR2, FGFR3, FGFR4, FGFRL1, FGR, FHL2, FKBP1A, FKBP4, FKBP5, FKBP9, FLI1, FLT1, FLT4,
FN1, FNBP1, FOS, FOXA2, FOXC1, FOXD1, FOXF1, FOXL1, FRK, FRS2, FRS3, FST, FSTL1, FSTL3, FURIN, FUT8, FYN, FZD1, GAB1, GAB2, GABBR1, GABPB1, GABPB2, GARRE1, GATA6,
GBX2, GCGR, GDF10, GDF11, GDF15, GDF2, GDF3, GDF5, GDF6, GDF7, GDF9, GDNF, GFRA4, GHRL, GIPC1, GLI1, GLI2, GLIS3, GLRA1, GNA13, GNAI2, GNAI3, GNAO1, GNAQ, GNAS,
GNB3, GOLGA4, GPC3, GPNMB, GRB10, GRB14, GRB2, GRB7, GREM1, GREM2, GRK1, GRK2, GRK4, GRK5, GRK6, GRSF1, GSK3A, GSK3B, GUCY2C, GUCY2D, HAND1, HCK, HCLS1, HDAC2, HDAC4,
HDAC5, HDAC6, HDAC7, HDAC9, HECA, HECTD1, HEMGN, HFE, HHEX, HHIP, HIF1A, HIPK1, HIPK2, HIPK3, HIPK4, HIRA, HMGB2, HNF1A, HNF1B, HNF4A, HNRNPR, HOOK3, HOXA11, HOXA13, HOXA2,
HOXA5, HOXB3, HOXC10, HOXC8, HRH3, HRK, HS6ST1, HSPA4, HSPA5, HTR2A, HTR2B, HTRA1, HTT, IBTK, IFNAR1, IGF1, IGF1R, IKBKB, IKBKE, IKZF3, IL17F, IL6, IL6R, IL6ST, ILK,
ING1, ING2, INHA, INHBA, INHBB, INPP5D, INPPL1, INSR, INSRR, INVS, IRAK1, IRAK2, IRAK3, IRAK4, IRS1, IRS2, ITCH, ITGA1, ITGA2, ITGA4, ITGA5, ITGA6, ITGA8, ITGAV, ITGB1,
ITGB3, ITK, ITSN1, JADE1, JAK1, JAK2, JAK3, JUN, JUND, KALRN, KCNMB2, KCNMB4, KDR, KEL, KIDINS220, KIT, KITLG, KL, KLF10, KLF4, KMT2A, KRCC1, KSR1, KSR2, LAMA5,
LAMB1, LAMC1, LATS1, LATS2, LCK, LCP2, LDB1, LEF1, LEFTY1, LEFTY2, LEMD3, LEPR, LHX1, LIF, LIMA1, LIMK1, LIMK2, LIPA, LMTK1, LMTK2, LMX1A, LNPK, LOX, LRP6, LRRK2,
LSM10, LSP1, LTBP4, LTC4S, LTK, LYN, LYST, MACF1, MAN1A2, MAN2A1, MAP1LC3A, MAP2K1, MAP2K4, MAP2K5, MAP2K6, MAP2K7, MAP3K1, MAP3K10, MAP3K11, MAP3K12, MAP3K14, MAP3K2, MAP3K20, MAP3K21, MAP3K3,
MAP3K4, MAP3K5, MAP3K6, MAP3K7, MAP3K8, MAP3K9, MAP4K1, MAP4K2, MAP4K3, MAP4K4, MAP4K5, MAPK1, MAPK10, MAPK14, MAPK15, MAPK3, MAPK4, MAPK6, MAPK7, MAPK8, MAPK8IP1, MAPK8IP3, MAPK9, MAPKAPK2, MAPKAPK5,
MAPRE1, MARK1, MARK2, MARK3, MARK4, MAST1, MAST2, MAST3, MAST4, MATK, MAX, MCC, MECOM, MED1, MEF2D, MEN1, MERTK, MESD, MESP1, MESP2, MET, MGP, MIA3, MIB1, MIER1,
MINPP1, MIXL1, MMP14, MMP20, MOK, MOS, MRE11, MRTFB, MSN, MSTN, MSX1, MSX2, MTOR, MTSS1, MUSK, MYC, MYH9, MYL2, MYLIP, MYLK, MYLK2, MYOF, NAB1, NBEA, NBN,
NBR1, NCK1, NCK2, NCOA3, NDFIP2, NDRG3, NEBL, NEDD4, NEDD9, NEK1, NEK3, NEK4, NEK6, NEK7, NEK9, NELL1, NEXN, NF1, NF2, NFKB1, NFKBIA, NGF, NIPBL, NKX2-1, NLK,
NODAL, NOG, NOP56, NOS1, NOS3, NOTCH1, NOTCH2, NOTCH4, NPC1, NPM1, NPPC, NPR1, NPR2, NPR3, NPTN, NPY, NPY1R, NR2F2, NR3C1, NR4A3, NRBP1, NREP, NRG1, NRP1, NRP2,
NRTN, NSD1, NSD3, NTRK1, NTRK2, NTRK3, NUAK1, NUAK2, NUMB, NUP133, OC90, ONECUT1, OSTF1, OXSR1, OXT, P2RX7, PAFAH1B1, PAK1, PAK2, PALLD, PBX1, PBX3, PCSK5, PCSK6, PDCD4,
PDCD6IP, PDE5A, PDGFA, PDGFB, PDGFRA, PDGFRB, PDIK1L, PDLIM7, PDPK1, PDPN, PDZRN3, PEAK1, PEG10, PEX13, PGF, PHIP, PHKG1, PHKG2, PIAS1, PIAS2, PIK3CA, PIK3R1, PIK3R3, PIK3R4, PIM2,
PIN1, PINK1, PKDCC, PKMYT1, PKN1, PKN2, PKN3, PLA2G4A, PLK1, PLK2, PLS3, PLXNA3, PMCH, PML, PMPCA, POMK, PPARA, PPARG, PPARGC1A, PPP1CC, PPP1R12A, PPP1R12B, PPP1R2, PPP1R9B, PPP2CA,
PPP2R1A, PPP3CA, PRAG1, PRDM16, PRDM4, PRKAA1, PRKAA2, PRKACA, PRKACB, PRKAR1A, PRKAR1B, PRKAR2A, PRKAR2B, PRKCA, PRKCB, PRKCD, PRKCE, PRKCG, PRKCH, PRKCI, PRKCQ, PRKCZ, PRKD1, PRKD2, PRKD3,
PRKDC, PRKG1, PRKG2, PROX1, PRP4K, PRSS3, PSEN1, PSEN2, PSKH1, PSMD10, PSMD4, PSME1, PTEN, PTGES3, PTGS1, PTGS2, PTK2, PTK2B, PTK6, PTK7, PTN, PTPN1, PTPN11, PTPN2, PTPRB,
PTPRG, PTPRJ, PTPRK, PTPRM, PTPRT, PXK, PYCARD, PYGO2, RAB11A, RAB23, RAB5A, RABGGTA, RAC1, RAD23B, RAF1, RARA, RASA1, RB1, RB1CC1, RBBP7, RBPJ, RBPMS, RDX, REPS2, RERG,
RET, RGMA, RGMB, RHOA, RHOQ, RICTOR, RIOX1, RIPK1, RIPK2, RIPK3, RNF2, RNF20, RNF6, ROBO1, ROCK1, ROCK2, ROR1, ROR2, RORA, ROS1, RPS6, RPS6KA3, RPS6KA4, RPS6KA5, RPS6KA6,
RPS6KB1, RPS6KB2, RPS6KC1, RRAD, RTN4, RUNX2, RYK, SATB2, SBDS, SCG2, SCYL2, SCYL3, SEMA3A, SEMA3C, SEMA3F, SERTAD2, SERTAD3, SF3B1, SFN, SFRP2, SFTPD, SGK2, SGK3, SGPL1, SH2B2,
SH3D19, SH3PXD2B, SHC1, SHC3, SHH, SI, SIK1, SIK2, SIK3, SIRT1, SKI, SKIL, SKOR1, SLIT2, SLK, SMAD1, SMAD2, SMAD3, SMAD4, SMAD5, SMAD6, SMAD7, SMAD9, SMO, SMURF1,
SMURF2, SNAI2, SNCA, SNRK, SNX6, SOCS1, SOCS2, SOCS3, SOCS4, SOCS5, SOCS6, SOD2, SORBS1, SORBS3, SOS1, SOST, SOX17, SOX2, SOX7, SOX8, SOX9, SP1, SP100, SP3, SPAG9,
SPEG, SPP1, SPRY2, SPTAN1, SPTBN1, SQSTM1, SRC, SREBF1, SRF, SRGN, SRMS, SRPK2, SRPX2, STAT1, STAT3, STAT5A, STAT5B, STK11, STK17A, STK17B, STK25, STK26, STK3, STK32C, STK38,
STK38L, STK39, STK4, STRADB, SULT1E1, SUMO1, SUMO2, SUPT20H, SYK, TAB2, TAC1, TACR1, TAOK1, TAOK2, TAOK3, TAP2, TBCK, TBK1, TBL1XR1, TBX3, TBX6, TCF21, TCF7L1, TEC, TEK,
TENM4, TESK2, TEX14, TFAP2A, TFG, TGFB1, TGFB1I1, TGFB2, TGFB3, TGFBR1, TGFBR2, TGFBR3, THAP1, THBS1, THBS4, THRA, TIE1, TJP1, TLK1, TLK2, TLX2, TMBIM6, TNFRSF1A, TNIK, TNK1,
TNK2, TNKS2, TNNI3, TNRC6A, TNS3, TOB2, TP53, TP73, TPM1, TRAF2, TRAF4, TRAF6, TRIB1, TRIB2, TRIB3, TRIM24, TRIM28, TRIM33, TRIO, TRPC1, TRPS1, TSC1, TSC2, TSC22D1, TSG101,
TSHZ3, TSR1, TSSK4, TTBK1, TTBK2, TTK, TUBB, TUBB4A, TUFT1, TULP4, TWF1, TWIST2, TWSG1, TXK, TXNRD1, UBE2D1, UBE2D3, UBE3A, UBR2, UCMA, UCN, UGDH, UHMK1, ULK1, ULK2,
USP9X, UTS2R, VASH1, VASH2, VAV2, VAV3, VCAM1, VCL, VCPIP1, VDR, VEGFA, VEGFB, VEGFC, VEGFD, VHL, VRK3, VTN, VWC2, WASF2, WASHC2A, WASL, WNK1, WNK2, WNK3, WNT4,
WNT5A, WNT6, WWTR1, XIAP, YES1, YWHAB, YWHAE, YWHAG, YWHAH, YWHAQ, YWHAZ, YY1, ZAP70, ZDHHC13, ZDHHC17, ZEB1, ZEB2, ZFAND5, ZFPM2, ZFYVE16
